Structure: metencephalon basal plate mantle layer
Species: Mus musculus
Database: Alliance of Genome Resources curated wild-type expression
Identifier: EMAPA:17079
Parent terms: is a metencephalon mantle layer; part of metencephalon basal plate
Aspect: anatomical structure

Genes expressed here (4):
- Zc4h2 (zinc finger, C4H2 domain containing): (TS19, immunohistochemistry) PMID:32094113
- Rnf220 (ring finger protein 220): (TS19, RNA in situ) PMID:32094113
- Dbh (dopamine beta hydroxylase): (TS19, RNA in situ) PMID:32094113
- Phox2a (paired-like homeobox 2a): (TS19, immunohistochemistry) PMID:8922421
